Gene set: PMC8987207-DataSheet 1.xls-HEB Targets Fig 2B-HEB Activation FC 1 5 Ttest 0 05 shRNA HEB In Jurkat TCF12
Species: Homo sapiens
Database: Enrichr library Rummagene transcription factors
Study: PMC8987207
Set type: gene sets mined from supplementary tables of open-access papers
Resource: https://rummagene.com/

Genes (324):
ACAD8, ADAMTS17, ADAMTS19, ADM, AFDN, ALDH1A2, ALDOC, ALG14, ANKZF1, ANP32E, ARG2, ARHGAP12, ARHGAP32, ARHGEF10, ARHGEF7, ARL2BP, ARNT, ARPP21, ASB8, ASS1, ATF2, ATG9B, B4GALT5, BACE2, BCKDHB,
BCL7A, BHLHE40, BIRC3, BLCAP, BMP4, BMPR1A, BNIP3L, BSPRY, BTBD3, C9, CA11, CA8, CD3G, CDC27, CDHR1, CERKL, CFAP36, CHMP2B, CHMP7, CHRNA3, CNOT6L, COG5, COMMD8, CPNE1, CREBL2,
CSRP2, DAAM2, DAB1, DAG1, DCBLD2, DCP2, DCTN4, DDIT4, DENND10, DENND10P1, DHCR7, DHTKD1, DIXDC1, DLG5, DLX2, DNAAF4, DNAJB14, DNAJC12, DNTT, DOCK9, DPCD, DPY19L1, DUSP18, DUSP3, DYNC2LI1,
DYNLT2, E2F5, E2F7, EDEM1, EFEMP2, EFHC1, EGR1, EIF4B, ENDOD1, EPHX2, EPSTI1, ERGIC1, ERI1, ESCO2, ETV5, EXOC4, EXT2, F2RL2, F8, FA2H, FABP3, FADD, FAM117A, FAM117B, FAM124A,
FBLN5, FBXO28, FBXO4, FCSK, FES, FNBP1, FOXD1, FXR1, FXYD2, FYB1, GALNT10, GALNT6, GCA, GCHFR, GCNT1, GET1, GNG5, GNG5B, GNPDA1, GOLGA5, GPNMB, GRAMD1C, GRK3, GYPC, H1-3,
H2AC4, H2AC8, HCLS1, HDAC3, HECA, HEG1, HIF1AN, HK1, HMBOX1, HOMER1, HOXA1, ICOS, ID2, ID3, IGFBP2, IRS1, ITGA6, JADE3, JAM3, JPH1, KANK4, KCNK1, KCNN2, KCTD12, KDELR1,
KDM5B, KHDRBS3, KIAA2013, KIF21B, KIT, KREMEN1, KSR1, LAMP3, LCT, LETM1, LGMN, LIMA1, LIX1L, LONRF1, LRRC1, LRRC34, LSP1, MAL, MAML1, MAN1A2, MAP1A, MAPK1, MCCC2, MGAT4A, MKNK2,
MLLT3, MOCS1, MORF4L2, MOSPD1, MRPS24, MSANTD4, MSMO1, MTMR4, MVP, MXI1, MYO5B, NAA30, NCOA3, NDRG1, NEU1, NFIA, NFIL3, NGLY1, NKAP, NKX3-1, NOTCH2, NR3C1, NRN1, OMA1, OPN3,
P4HA1, PAFAH1B2, PAM, PCYT1B, PDK1, PDSS1, PEX5L, PFKFB4, PIGL, PIGS, PIK3R5, PIM3, PLAG1, PLEKHA1, PLEKHH2, POFUT4, POLG, POLR3K, POU3F2, PPARA, PPFIA4, PPM1H, PPP1R11, PPP2R1B, PRDX3,
PROC, PROK2, PROS1, PRSS1, PRSS2, PRSS3, PRSS3P2, PTAR1, PTPN3, RAD23A, RAG2, RAP1B, RAP1BL, RAPGEF5, RARS2, RB1CC1, RBL2, RCCD1, RDM1, RFFL, RFTN1, RGS17, RIPK4, RPS6KA3, RPS6KB2,
RRAS2, RRM2, RSBN1, RUNX3, SEMA4A, SERINC3, SERPINI1, SERTAD3, SLAIN2, SLC16A7, SLC25A18, SLC39A10, SLC40A1, SLC61A1, SLIT1, SOCS2, SOD2, SOWAHA, SOX11, SPINT2, SPRY1, SQLE, SRF, SRPK1, SRPRA,
STAG3, STAMBPL1, STARD4, STC2, STK40, SUMF2, TAF9B, TASP1, TATDN2, TBC1D1, TBC1D23, TCF12, TDRKH, TFAP2C, TFPI, TGFBRAP1, TICAM2, TMBIM6, TMEM87B, TNFAIP3, TNFRSF21, TPCN2, TPP1, TRIM14, TRPM5,
TSHR, TTC4, TXNDC17, UBE2F, UBE2J1, UBE2Q2, UBE2W, ULBP1, ULBP2, ULBP3, UROS, USP7, VCL, VEGFA, VLDLR, VPS37B, WDR48, WDR54, WDR5B, WDR89, ZBTB25, ZC4H2, ZFAND1, ZFP36L2
